# DABRAFENIB

Organism: Homo sapiens
Source: Enrichr library DGIdb Drug Targets 2024
Set type: protein targets of a drug or compound
Resource: https://dgidb.org/

Genes (19):
- CD274 (CD274 molecule)
- MAP2K2 (mitogen-activated protein kinase kinase 2)
- G6PD (glucose-6-phosphate dehydrogenase)
- PTEN (phosphatase and tensin homolog)
- EZH2 (enhancer of zeste 2 polycomb repressive complex 2 subunit)
- RAC1 (Rac family small GTPase 1)
- MAP2K1 (mitogen-activated protein kinase kinase 1)
- EML4 (EMAP like 4)
- BRAF (B-Raf proto-oncogene, serine/threonine kinase)
- HLA-DRB1 (major histocompatibility complex, class II, DR beta 1)
- NF1 (neurofibromin 1)
- HRAS (HRas proto-oncogene, GTPase)
- AKT1 (AKT serine/threonine kinase 1)
- ATXN1L (ataxin 1 like)
- KRAS (KRas proto-oncogene, GTPase)
- PIK3CA (phosphatidylinositol-4,5-bisphosphate 3-kinase catalytic subunit alpha)
- ALK (ALK receptor tyrosine kinase)
- CDKN2A (cyclin dependent kinase inhibitor 2A)
- NRAS (NRAS proto-oncogene, GTPase)
